Organism: Homo sapiens
Source: Harmonizome dataset ENCODE Histone Modification Site Profiles
Set type: histone modification site profile
Association: gene-histone modification site profile associations by modification of histone near gene in cell line
Measurement: histone DNA-binding by ChIP-seq

Genes (2163):
CFAP52, ADHFE1, ARMC9, ANKRD63, CBX6, APTX, ARL3, B4GALT5, CCDC9, AATF, CEMP1, BBS7, ACTR3B, ATP2A1, AMOT, ARL6, ALDH1B1, AP5M1, CARD19, BICDL1, KCNJ5-AS1, BAIAP2, ANKRD18B, CFAP36, ATP6AP1,
BANF1, ANGEL2, CCPG1, CCT2, DEPP1, CD2BP2, APOL1, CEP15, AP4M1, ANGPTL4, BRF1, CCNT1, WASHC3, AMD1, EPCIP-AS1, ACSL4, CAPN1, CCDC152, CASP4, AP1S2, AP4S1, BGN, DRC2, ASF1A, AMMECR1L,
ATXN7L1, CACYBP, AP1B1, ABHD8, ABHD6, ANKLE2, CAPRIN2, AKAP9, BMS1, CBX3P2, ACTA2, AHCTF1, CCDC34, BTN2A3P, CDS1, CDCA4, CCDC136, CAPN5, ATG101, CAPN2, CELF5, DEMA1, ALYREF, ANKRD28, C4orf33,
IFTAP, APOBEC3C, ALG3, CEND1, AMIGO3, ANXA6, BLOC1S4, ADAMTS1, ATP8B2, BCO1, BARX1, C3, CCNG1, BRI3BP, ACSM3, ANKRD11, ARAP3, ADCK1, AKT2, C10orf67, CCT7, ATP8A1, ADGRA3, ALDH3A2, AMIGO2,
CALCOCO1, ATL3, CEP350, C20orf96, C1orf122, CAMKMT, ABCA2, APLP1, CERS4, CENPU, CDKN2AIP, CCDC90B, SPRING1, BICC1, CD160, B3GAT3, ODAD2, ATP8A2, ARPC5, BDKRB2, ATG4D, ATG16L2, ADIRF, C21orf91-OT1, ALDH1A2,
ATXN1L, ANK2, ARHGAP20, FAM241A, RIMOC1, BCR, AEN, CCNB1IP1, BABAM2, ASPSCR1, CCNJL, ATP6V1F, AKIRIN1, CADPS2, CIROZ, CCDC78, ARGLU1, ADPRS, ARHGAP42, ACP6, APOBEC3F, ASNSD1, ATAD1, C1orf94, BOK-AS1,
CDH15, AKT3, ADD2, C15orf40, ABHD14A-ACY1, ATG4A, AVPR1B, ARHGEF6, ATP6V1G2, C3orf38, APOBEC3B, MIX23, AUP1, ACTN3, BCL9L, BRCA1, ABCA1, ARHGAP1, C1orf198, BLOC1S2, BLVRA, ARL2BP, BUD31, AEBP2, BUB1,
ANKS1A, VPS50, ATP5F1C, C19orf53, BIK, CAHM, BHLHE41, ARFGEF1, BAG3, ADGRL1, APP, CBR1, BORA, CD70, C8G, ARMCX5, AHNAK2, CARM1, ABR, QNG1, ZNG1E, ATAD2, ARRDC1-AS1, BRCA2, CCZ1,
BRSK2, ADAMTS2, BBS12, CDCA3, ATP6V0B, ADD1, ARHGEF25, AKTIP, CBLN3, BDNF, BTBD2, CDCA8, CCDC122, C1GALT1, APEX1, AAMP, ALDH1L1, ATP11A, APOE, AFMID, ARIH1, C17orf100, ACSL1, APAF1, ARID5A,
BECN1, BCL2L11, ACTR5, B3GALT4, CADM1, CDK1, CCNDBP1, TMEM250, AP3M1, TIMM29, ABAT, ALAS1, TWNK, BHMT2, ADCK2, CCT4, ASAP3, ADRA1D, ADPRM, RNF32-DT, CD151, CABYR, BRIP1, CCDC68, ACTN2,
ARFGAP1, C19orf48P, AMDHD2, ANLN, ARF4, BCL6B, AZIN1, ACTG1, CCNYL1, CAMKK1, ARL8B, ARHGEF2, CACNG6, ATG5, APRT, AP1G1, ARSJ, AANAT, KICS2, CD276, ARMC10, ASB5, B3GALT6, CACNB2, ANKRD20A5P,
AFF2, AEBP1, ADH5, ANKRD39, ASGR1, AIF1L, BIVM, ANKRD54, ATG12, ANKRD36B, C6orf120, ACTB, C1QTNF4, AK4, ALDH9A1, VSIR, CD81, CBR4, CELSR1, ARPIN, ALDH1A1, ARHGEF10L, ATP7B, CENPI, ANO6,
ADNP, ALCAM, ANTXR2, ARL6IP5, ACBD5, CDC23, ADGRA2, CEP76, QTGAL, CDCA2, BCKDHA, ACSL3, ABHD17B, BMS1P4, CATSPER2P1, ANP32A, CCBE1, CAGE1, C9orf50, SAMTOR, BRD8, API5, C8orf48, CDC5L, ANXA2R,
ACYP2, BRMS1L, C2orf76, CACNA1G, C1QL1, RBIS, ARPC4-TTLL3, TLE5, ANKRD26, AK9, CCDC28A, C1QTNF1, MIR1915HG, BUB3, BCL7B, CEMIP, CAMK2N2, ANKRD35, REX1BD, CFAP206, BMAL2, APH1A, ARHGAP22, C2CD4D, APOM,
CFAP97D1, CFAP107, ASB6, AHCYL1, AKAP8, CDK13, NKAPD1, LINC02908, AKIRIN2, CDKN3, ADAT1, ASAH2B, ANKRD49, CD320, CDCA5, C7, ASPH, BLOC1S3, BORCS7, CCDC14, ADRA2A, A4GALT, KYAT1, CCDC138, CELSR3,
C6orf141, ACSS1, C9orf72, CCDC32, CDC42SE2, ACADS, CDK8, ATP6V1B2, CBLN2, ATF3, LINC02897, BCL3, ASH2L, ATP10D, CDC37, ANXA2, TRMO, ASS1, BAZ2A, AHSA1, AQP11, ADAM33, TSLIG2, AZI2, ABT1,
CDCA7, BNC2, CACNA1A, AP2B1, SELENOH, CAB39, NDUFAF8, CACNA1C, COQ8A, PGGHG, CENPA, BCL2L2-PABPN1, CCNA1, BTBD3, CDR2, ARAP1, ATP5PO, CDCP1, AGPAT2, AGTPBP1, ABCG4, ADAM17, GOLM2, ARNT2, BTBD6,
ACADM, AGBL3, BTG2, AAGAB, ARID3A, CFAP276, CCDC74B, ACOT11, AASDH, ABCF3, CFAP184, ZNG1A, ADISSP, CALM3, BTF3, ACAP2, PHAF1, ALX1, AK2, ATPAF2, ALKBH2, AGK, ARHGAP26, CDYL2, CDK11A,
AFG3L2, ARL4A, CERS1, B3GNT2, CAMK1D, ADAMTSL1, AKT1S1, CD47, CCT6A3P, ALG6, CEP126, ANKLE1, CENPS-CORT, CFAP161, CCAR2, ALDH7A1, C1orf174, CEBPA, ATP6V1A, BID, ANPEP, B9D2, CDK12, ZNF22-AS1, ADAMTS7,
CCDC85B, C3orf36, AGBL2, BCAS2, PAK6-AS1, PCOTH, ANKRD13C, CD58, B9D1, ACVR1C, PVALEF, CALCB, AMN1, C1orf35, BRWD1-AS1, CAPZA2, CD9, ATP6V1H, CAB39L, ARHGEF10, BORCS7-ASMT, BOLA3-DT, BST2, BACH2, CCDC85C,
CEP68, HIKESHI, CCND2, FSAF1, BACC1, CENPO, CACNA1S, CCT3, CFAP210, TMEM121B, ARHGEF40, BLM, BUB1B, ARMC1, BASP1, CACHD1, ARID2, BLOC1S1, ASNS, BBX, APC, MTRFR, AXL, ANKRD13A, ODR4,
CBX5, ATPAF1, ADAMTSL4, CFAP263, ATMIN, BBOF1, CCDC144BP, ACP1, ATP6AP2, ABCD2, BIN3, BANK1, APOA1, CENPF, ASB8, CD99L2, ACOT13, AVEN, CAP2, AKR1B10, BOC, ATP5IF1, CEP128, AARS1, AMFR,
BLZF1, ABRACL, BNIP3, ABCA5, TEDC1, CCDC89, ADARB1, ATP1B3, ARL13B, C1RL-AS1, ADGRB3, ATP6V0C, CD34, CBFB, AKR1A1, POPDC1, ANTXR1, ADGRE5, ABCB7, AQR, BBIP1, ARHGEF11, CIMIP5, BCAP31, ADAMTS3,
CDC14A, ATG10, RPP38-DT, CCDC24, BAALC, ASAH1, C1RL, YJU2B, GPRASP3, BMPER, CDC14B, C2CD2L, CELF1, BAHD1, ACAD9, ARID4B, CENPQ, CDH24, ARHGAP19-SLIT1, EMSY, ABCA6, CARHSP1, CDH13, CEP152, BRSK1,
CATSPERT, CHLSN, BEAN1, C1orf50, BMP4, ANP32B, ARHGEF12, B2M, CEP170, CDH4, NAXD, C14orf132, ARMCX4, SPINDOC, CDK5RAP3, BRWD3, ARHGAP12, ATXN10, CFAP43, ACSS3, CCNO, MOSMO, ALKBH1, ATF6, CDC20,
ADAMTS9-AS2, TMEM267, ATP5F1D, AMACR, BEND5, AP2S1, AIG1, ADSL, AKIP1, ATP11B, C18orf54, HDHD5-AS1, CAPRIN1, ADCK5, CCDC74A, APC2, CCDC127, C9orf163, ATP5MC3, ADAM23, BIRC5, ADRM1, CEPT1, APH1B, ALG13,
BICD2, C21orf58, TMEM132E-DT, C1S, TEDC2, ARL1, ACOX2, AGO4, CASD1, APOL6, ARPC5L, CD59, ADAM10, BBC3, ASAP1, BAZ2B, ATG16L1, ATP6V0A1, ADAMTS16, ADAM9, CARINH, CCDC157, B4GALNT1, ASB16-AS1, ACTR6,
ABHD14A, AHI1, CCDC61, CFAP119, BIRC6, ACER3, C19orf25, CDK11B, ABCB4, ARFIP1, ARSB, AGO3, SVBP, CEP250, ASCC1, CAT, ADAM11, CATSPERE, CEP44, BCL2L13, ADAMTS6, CDC123, BTBD9, ARFGAP2, CENPC,
CALR, ANO10, BAG4, ARIH2, CD164, C18orf32, AGRP, ABLIM2, CANX, ATP5F1E, ARHGEF39, CDO1, AKAP5, TCIM, SNHG32, CAV1, ADAM15, CC2D1B, BTBD19, CCDC87, APLN, ADAM32, ADGRF3, C1orf52, CAPN10,
ODAD3, CENPW, C20orf144, ACOT1, ARF5, ATP10A, ARID1A, SPMAP1, BEST1, BNC1, ABCE1, CCDC110, B4GALT3, ARHGAP44, CERKL, ABHD14B, CDC45, CCDC102A, COA8, CCDC126, BAG2, POLR1G, BCS1L, B4GALNT4, CEP57,
XTBD1, CCDC169-SOHLH2, ATAD3A, BZW1, ARFGEF3, DOCK8-AS1, CADM4, ALG2, ACBD6, CARNMT1, B4GALT2, BPGM, CENPBD1P, ANKFY1, ARHGAP21, CDK5RAP1, ABTB1, CCNG2, B3GNT5, MICOS13, AGTRAP, ARFRP1, MYG1, PEX39, ANGPT1,
APOC1, ARPC4, AMDHD1, CCDC77, CACNG4, ANKS1B, CASP3, ANKRD16, BIRC3, CCNT2, JHY, BAG5, ACKR4, B3GLCT, AAMDC, BIN1, AASS, BTN3A1, CDKN2D, ALDH18A1, HDIP1, DIPK2A, CEP131, CBX2, ANKRD18DP,
ALDH2, CCNF, ARMC3, TMEM266, SPOUT1, ATRX, EPOP, ALDH1L2, C12orf75, C2CD4A, AP3M2, CASP10, AKR1B15, BRINP3, C12orf43, DNAI7, BCKDHB, BMERB1, ART5, APBA1, ANKRD24, CD44, CDK20, INTS13, PAXX,
ANKRD13B, ALG8, CDK17, COQ8B, ATP9A, ATF6B, AXIN2, ADCY5, ALAD, AGA, ARHGAP5-AS1, AP3S2, ATP1B2, VMA22, BCAS4, C8orf58, SHFL, BAX, ATP8B1, ATP7A, BBS10, C6orf52, ALG1, ATOH8, GATD3,
BMP1, ACP3, AGMAT, SMIM29, CCDC93, FAM174C, ATP2A3, AP1S3, ABCD3, BEND6, CARD16, ARF3, ARHGAP19, CDC42EP4, ARFGAP3, APCDD1L, ACTR3, ARHGAP24, ANKS6, CIMIP2C, PRMT2IP, CCDC180, ADGB, ATF7, CEP295,
BRK1, ATP5MJ, ANKRD42, ATAD5, ABHD18, ARMC6, BPHL, BMI1, ACSF2, AP1G2, UQCC6, ABCF2, ALKBH8, ARMC2, C1orf216, CEP164, CA7, CBX8, ALG11, ABCB9, B4GALT1, CCNK, CCDC170, BMF, AACS,
AKAP8L, CAV2, CCDC92, FNDC11, CCNE2, CDK5R1, BANP, BEX2, AXIN1, CDC26, C3orf52, ALKBH6, BLOC1S5, C19orf44, ARHGEF9, ASXL1, AGRN, ANKRD45, AGAP11, CCDC25, ALS2, ABLIM3, CCNI2, CEP89, CACTIN-AS1,
C17orf75, BCL7A, AMBRA1, AIP, ATP2B4, ANKRD9, ADAM12, ACLY, GET3, ACOT12, ARRB1, TOP6BL, BRAP, ATP8B3, ACER2, ABCA11P, ACO2, CBX1, C4orf36, BARD1, CLBA1, ATP5PB, ASPHD2, BBS5, ADAMTS5,
CBX3, CDH10, CDS2, BLOC1S1-RDH5, CEP112, AK1, CDKN2B, AFAP1, ATP6V0D1, CASC3, ATM, CDC42BPA, CCNH, AP5Z1, BLOC1S6, AP1M1, CAMSAP2, C11ORF48, ACTRT3, BTG3, CCDC12, CDK14, B3GAT2, CEP70, ABCD4,
BRIX1, ADO, BRAT1, ANAPC15, ARRDC4, RTL10, ARHGEF26, CECR2, ARID3C, ASIC1, C2orf69, ACOT8, ACTN1, AP3D1, ACY1, ARID3B, ARSD, DNAAF19, ARL15, CD68, ATP5F1A, CAMTA2, CASP8, CEBPD, CCDC13,
KYAT3, ACOX1, CD63, APPL2, ALS2CL, CENPV, CARD6, AK8, ANKRA2, CCDC85A, BBS1, CCNI, CA5BP1, ARL5A, PALM2AKAP2, CCDC171, CCNE1, AFF1, BRCC3, AGO1, C16orf95, ASF1B, HAPSTR1, CDKL2, BLOC1S5-TXNDC5,
ARPIN-AP3S2, BRME1, BSN, C5orf63, CC2D1A, CBARP, ADCY9, TMEM268, CDC42, CCDC69, CD8A, ARHGEF26-AS1, AMN, CALB2, ANKDD1A, ABCB10, CCNL1, CELF4, AMIGO1, C1orf74, C14orf39, ARHGEF3, AMZ2, ANXA7, CDV3,
CDC42EP2, C11orf65, CCR10, ABCC3, C1D, C5orf34, BCLAF1, ARHGEF17, CC2D2B, CPAP, CEP55, ACAT2, ADSS1, CFAP410, FIRRM, ATRAID, ARV1, BCKDK, ACTMAP, ALG14, BOK, CDIP1, ADCY4, BRD9, CENPH,
AURKA, C1GALT1C1, CDK9, CENPB, CABCOCO1, VPS35L, C7orf25, ANKRD52, CD40, CBX4, CCDC66, CCDC124, ART3, CD200, AARSD1, CALCOCO2, ATP1B1, ATAD2B, AGT, CDH2, CASC2, CCKBR, C1orf21, C1QBP, ACTL6A,
ANKRD53, AGPS, CC2D2A, ATP5PD, CCDC142, CDKN1C, CASP7, CATSPERG, BARHL1, ANAPC4, ASL, C16orf46, CFAP77, ASTN2, BCAS3, BMPR1A, CDKN2A-AS1, CD248, APOBEC3G, ANKHD1-EIF4EBP3, CDKN2C, DNAAF9, ATF5, BHLHA9, ARL5C,
APOLD1, APOO, ODAD1, C6orf118, CCDC148, ABHD12, CCDC39, BOD1, ALDH4A1, AURKB, CSTPP1, ASCC3, BRI3, BAG1, CAMK2B, BST1, AGO2, CCDC7, ATE1, PIERCE1, CAMKK2, CCT8, CCDC6, CALHM2, C1orf53,
AAK1, CACNB1, ACAT1, BEND3, CASK, BMP2K, CDC37L1, CDK5R2, C5orf24, C9orf85, ANXA3, ARRDC2, ABCD1, ACBD4, CEP72, ARHGDIB, ATF4, CDHR2, AGPAT1, CABIN1, CARF, CCL2, ANKRD19P, BAK1, CDK18,
APBB1IP, CAPG, ARNT, CCDC88C, C3orf62, AGTR1, ATP5MF, AADAT, FMC1, CASP6, C11orf87, CALM2, ARPC2, CADM2, ACD, AFAP1L1, APBB2, BCL11B, INTS15, CCDC174, BRD3, C11orf71, CAMLG, ARRDC1, BCL2A1,
ANAPC10, STUM, CEP78, CFAP46, AP2A2, CENPM, GPAT3, ARG2, CCDC9B, CDCP2, CBS, ANXA4, MTNAP1, APMAP, BSN-DT, CAMK1G, CPLANE1, ABHD13, CFAP418, ABHD2, ACRBP, ANKRD13D, ADGRV1, BCL2L12, AKR1B1,
AJM1, FAAP20, AGAP1, AGPAT5, ALDH6A1, ADGRB2, AKR1C1, CASP8AP2, CARD8, ANKRD12, DGLUCY, ACOX3, C1QL4, INSYN1, YJU2, ADCY3, ARHGAP29, C22orf23, CATSPERD, AHSP, BRINP2, AP2M1, CA2, ACBD7, ABLIM1,
ASB3, SNHG28, BRD1, ADAMTS8, BROX, C9orf78, CASC15, AVPR1A, ASB1, ADI1, CETN4P, ARIH2OS, ANO4, AKAP11, NAXE, ARSK, CCDC59, ANKRD18A, CFAP299, CENPP, CRYBG1, CDK5, CDH5, ADPRH, AMER1,
ARMCX1, ADGRE2, ARHGAP23, ABCG2, BEST4, CBX7, ATXN7L3, ARF1, ARHGAP6, CCDC146, CCNC, CCNL2, BTF3L4, ACTR8, ANKIB1, ALG9, ABCA7, CAMTA1, CCDC121, ABHD11, ABCB6, ANKEF1, NOPCHAP1, CERCAM, BTN2A2,
AMER2, CCDC169, ABL2, ARMH3, CDC42EP5, CDC6, ATXN7L3B, CA14, BTBD10, GON7, ATOX1, ARF6, ACSF3, ADD3, CDKN1A, ATP5PF, ALG1L1P, NOCT, CAMK1, ALG5, ALG10, CDH11, GRK2, B4GALNT2, C2orf42,
CBLL1, ANKAR, AP3B2, ABHD1, ATP5ME, BCCIP, CCDC80, ACAD10, CEP57L1, KNL1, CEP162, ARVCF, CARS1, ANAPC5, AKAP7, BBS4, IRX2-DT, AK5, CAD, CAMK2G, CACUL1, C1orf159, CBY1, BRPF1, ATL2,
AUNIP, CARD11, ACVRL1, ADAMTS9, CARNS1, ACTR2, AKAP1, ABCA3, ANKZF1, ARHGAP4, CCDC177, CCDC71L, CENPL, CDCA7L, AUTS2, B3GALT5-AS1, BTN3A3, BOD1L1, CDK2AP1, CDKN2A, ARID4A, ASCC2, B3GNT4, ANKRD40, ATP6V1D,
ART4, BFAR, C11orf96, CCDC51, CACNG8, C12orf56, CCDC117, BRINP1, PKD1L1-AS1, CCDC167, ZNG1C, CCSER2, ATL1, BCHE, C2CD3, BMPR2, CLMB, CASP9, CCDC47, ATP13A1, AZIN2, AIRIM, FAAP24, BDP1, ARHGAP11A,
ADA, ACVR1B, CARD10, ALOXE3, CFAP44, CCS, CENPE, CBL, CCM2, ANKRD36BP2, BTAF1, BICD1, B4GALT4, FIMP1, BLMH, C10orf95, CAAP1, CCDC97, CCDC42, BRWD1, ABHD15, CDC25C, ACVR2A, MRNIP, CD72,
ADRA1B, CD46, ATP1A1-AS1, C1orf115, RAB5IF, ARL5B, BOP1, CDR2L, ARHGEF28, ANKRD27, CCDC81, DORIP1, DNAAF8, CACNA1B, CCDC184, C2orf15, ATG3, B3GALNT1, C19orf12, C11orf58, CAPZB, ARRB2, AKAP12, ATXN7, CCT5,
ACIN1, C3orf70, ASB7, CDC25A, C1R, C10orf53, BNIP1, METTL26, ATXN3, ARMCX3, BTN1A1, ASPHD1, ACOT2, CENATAC, B4GALT6, BOLA3, CDC42EP3, TRIR, CCDC40, FAAP100, ABHD10, AARS2, ARPP19, CFAP90, ADAMTS17,
CCDC73, RTRAF, RLIG1, CEP95, CD14, FERRY3, ASXL2, CDKN2B-AS1, ARL9, ALKBH5, BPTF, C8orf34, CD83, ANO2, CDKAL1, CFAP65, CD55, ARL2, MAPDA, AHR, BACE2, BARHL2, C11orf16, BCAR3, CCT6A2P,
CDIPT, ANKS3, CEP135, ACAA2, ARL4D, ANXA5, SPMIP4, ARL6IP6, BRF2, BCL9, APBB3, ANKRD30BL, ACADL, ARHGEF37, B3GNT8, CCDC63, CD82, BEX4, BMPR1B, BTBD1, STMP1, ARK2N, AP3B1, RMP64, CCSER1,
C11orf91, AGBL5, BLVRB, ARFGEF2, ANGPTL2, ARAF, AK7, CALCA, ABCA17P, AP4B1, CFAP300, CZIB, BCL2L2, CCDC43, ANAPC2, ACVR1, ADAMTS12, CDPF1, C8orf82, BABAM1, BACE1, ANGEL1, CDK4, LINC03042, APOL2,
CCDC160, ADGRD2, BRAF, BBLN, LMTK1, CAPN15, ANKRD29, B3GALNT2, ATXN2, CACNA1D, ATP13A2, ATP1A1, DCPH1, ALDH1A3, ADAMTSL5, CERK, AGFG2, BATF3, ANKMY2, CYBC1, ANKRD20A4P, AARD, CDC25B, ANKRD36, CA13,
LY6S-AS1, BLNK, AAAS, ANKRD17, C1QTNF6, B3GNT1, C14orf119, ABHD17A, CFAP53, AGPAT3, BPNT1, RUSF1, ANKRD33B, C10orf88, ADAMTS4, BET1, BLCAP, ARMCX2, HROB, CD1D, ADAM22, BIRC2, GPAT4, BDH2, AOX1,
BHLHE22, C6orf89, CCDC112, ABCA8, ARHGAP17, BAALC-AS2, CDK19, AP1S1, APEX2, BTG1, CETN2, BRD7, CCDC106, CACTIN, CENPN, C4orf46, CAPN7, BOLA1, AFTPH, ADM2, CD109, ADCY1, BUD13, S1PR3, ARL2-SNX15,
CCDC175, ACSL6, CCSAP, ACTR1B, C3orf18, CANT1, CCDC83, ALX4, CDC73, C5orf52, ABI3BP, ACHE, AKNA, ADAR, CCDC71, AFF4, ANAPC16, C17orf58, ARHGAP33, AREL1, CAST, BTBD8, ACAD8, ATAD3B, ABCB8,
CDC20B, BNIP3L, ADGRD1, C22orf39, CFAP20DC, BCO2, ADSS2, CEP97, AKAP10, AHCY, CAND1, CASKIN1, CABLES2, ZFTA, C17orf107, ARC, ACADVL, CFAP298, PRXL2C, APOBEC3D, CD38, CAMK2N1, CERS6, APEH, ACP2,
ADGRL4, LINC02872, CCNB1, ASPN, ASH1L, CCDC82, ATP6V1C2, AURKAIP1, ALPL, ATP6V1C1, ABHD3, ATXN2L, ATF7IP2, ADAP2, AP1AR, HPF1, CCT6A, CA11, BCDIN3D, CCDC8, ANKH, ATP6V0CP3, CDKL3, C7orf57, CENPT,
ARMCX5-GPRASP2, BNIP2, ALKBH7, BBS2, CEP120, C5orf22, CCDC186, CEP83, ASB16, ACAP3, B4GALNT3, CDC42SE1, CDRT15P3, BAMBI, ATP6V0E2, BMP2, ACOT4, CCDC88A, BCAT1, CASP2, BHLHE40, COXFA4L3, AP3S1, BAP1, AHNAK,
BET1L, BCAP29, TRAPPC14, B3GALT2, BSDC1, ALDH16A1, CDNF, CEP290, APLP2, BAIAP2L1, ARFIP2, ARL6IP1, ATP2A2, AKT1, ALKBH3, LIAT1, ABI2, CCDC18, ATG9A, ARHGEF7, C12orf71, IHO1, ARMC8, ATR, ARMH1,
ATG2A, RMC1, ADNP2, CHCT1, CCND3, CDK2AP2, C8orf44-SGK3, C19orf47, ALDH5A1, AIFM1, BCL2L1, ASPM, AMOTL2, CCDC134, CYREN, CDC34, ATG2B, ACTR10, AXDND1, ARL14EP, AFG3L1P, ANP32E, ADAT3, CFAP73, ARSI,
BTD, ATRNL1, ANAPC13, C19orf73, ATP6V1G1, BMP3, C3orf80, B4GALT7, ANG, ADGRL2, ASCL1, ALPK1, CEP170B, ADRB2, ACBD3, ALMS1, ATG7, LINC02913, ALG12, CDAN1, ANKMY1, ANKRD10, CCDC22, AGAP3, ATP1A3,
BDNF-AS, CEBPG, CALCRL, ARPC1B, AMPH, CCND1, APPL1, NICOL1, CAMK4, ATRN, CAPS2, CALD1, ATF1, CCDC163, C11orf24, ANKRD37, ANK3, ADAMTS14, ARMC5, ARHGAP18, ANAPC1, CEP85, BCL7C, C2orf68, ARPC1A,
CCDC159, ALG10B, CETN3, AIMP1, AGPAT4, C12orf60, ASAP2, CCZ1B, ATG13, ANGPTL1, CCDC28B, LINC01621, AP5S1, ATF7IP, CFAP221, DMAC2L, CCDC38, CES2, ATP6V0A2, BAHCC1, AIFM2, AHSA2P, ADK, APOC1P1, CDK15,
APBA3, AKR7A2, CDC42EP1, ARPC3, ACADSB, ACTL10, CCDC62, CCT6B, APOA2, BTBD7, CDK2, CDADC1, BZW2, ACAA1, BTRC, CA5B, CEBPB, BFSP1, BCL10, ASB13, ABCC1, ATIC, ACKR3, ANKHD1, ABCC5,
CALR3, ADCYAP1, ACOT9, CA12, ANKRD46, ASRGL1, ATRIP, CDK5RAP2, ASTN1, NCBP3, BCOR, BCAM, BRPF3, ACO1, LINC02693, ADAMTS18, ARCN1, ADORA2B, CDK10, ATOH7, BKGD, C22orf46P, ANKRD44, CDH18, LTAP1,
CASKIN2, AVL9, LINC02875, AGGF1, CCP110, SHLD1, ATP5MG, CENPK, ZNG1B, ATXN7L2, C21orf91, CFAP68, CDKN1B, CARS2, BRD4, ANKRD31, ATF2, ARMC7, CDKL1, CDKL5, CALU, CDK7, CAP1, CEP63, AP4E1,
ACTR1A, ERG28, CCDC137, CEP41, BTN2A1, ACACA, ATG4B, C16orf89, CACFD1, ATN1, AQP3, C15orf61, AHCYL2, CBFA2T2, CCDC181, ATXN1, BCL2, APOOL, ACE, CDK16, ABHD17C, ANXA1, CERS2, ABI1, ABCC6,
ADAMTS10, CACNB4, ADAM19, ARHGDIA, ADORA1, APIP, ARMCX6, AS3MT, AMPD2, RIOX1, BTN3A2, AIMP2, MAIP1, SLF1, CELF6, ABTB2, CAND2, CAMK2D, ABCA9, CD274, C9orf40, C16orf86, ARL4C, CBR3, AAR2,
ACVR2B, AJUBA, ASXL3, ARHGAP10, ATP5MF-PTCD1, MTRES1, BORCS6, SPACA9, BTG4, C9orf43, ASTE1, ARTN, MACIR, APBB1, ARID1B, CAMKV, ANO3, AMZ2P1, APPBP2, CD302, CCDC150, CCDC86, CCNJ, CDT1, C14orf93,
ADCY6, BCAT2, AVPI1, ANKRD50, MISO1, ADGRG6, ACSS2, ACAD11, CBLB, ADH1B, CERS5, CELSR2, ACTC1, C12orf57, BRMS1, AGL, ARHGEF1, CFAP57, ADAMTS15, C1orf54, BMAL1, PGCKA1, ADAMTS19, SGF29, BATF2,
C5orf15, C1QL3, ATP5F1B, ANAPC11, CAMSAP1, C6orf132, CDH6, ATG4C, SLIRP-OT1, BMP6, ARMH4, AIFM3, CCDC178, AKAP13, ABTB3, C8orf33, BOLL, AGFG1, C1QTNF2, APLF, CEP19, AIDA, BSCL2, BSG, ABHD5,
ADAT2, ATP5MC2, ADIPOR1, ABL1, AASDHPPT, ACCS, INAVA, CENPS, ARRDC3, ATP9B, BAZ1B, BAD, ARHGAP31, BCAR1, BYSL, YWHAH-AS1, ADPGK, CDC40, CCNA2, BAZ1A, BDKRB1, CDIN1, ADCY2, AR, ANKRD6,
C18ORF21, ABCC10, CACNA2D1, C2CD5, B3GNT9, ANKRD34A, BCL11A, ARID5B, CCNB2, CDON, CEP192, CEP85L, CD2AP, BTC, ADAP1, CACNB3, AMOTL1, ARHGAP5, BBS9, CAPNS1, ARHGAP11B, MCUB, BHLHA15, POPDC1-AS1, BCL6,
ABCC4, CCDC15, ADM, ATP6V1E1, ATP6V0E1, CABLES1, AHDC1, ABHD4, FAM241B, C11orf68, C2CD2, AUH, ARSA, WDCP, CCDC107, CASZ1, ADIPOR2, CIMIP6, CALY, CEP104, C1orf220, ANAPC7, ANGPTL5, ARL6IP4, ARL10,
ACOT7, CFAP20, ARHGEF18, AKR1E2, ANO8, AOPEP, AK3, AP2A1, ALDOC, ILRUN, ALDOA, CDC27, CCAR1, ALKBH4, CDK6, ARL8A, CAPZA1, C8orf44, CDC16, GRK3, CCDC50, CEBPZ, ACYP1, CALM1, ACTN4,
C1orf56, CCDC102B, ARL16, C6orf62, ATP5MC1, ANXA11, AGBL4, CCDC57, DMAC2, C8orf76, CDC42BPB, CDC7, ATG14

Gene set: H3K4me3_fibroblast of the aortic adventitia_hg19_2
